# one-carbon metabolic process

Organism: Saccharomyces cerevisiae S288C
Source: Gene Ontology annotations
Aspect: biological process
Evidence codes: IDA direct assay; IGI genetic interaction; IMP mutant phenotype

The chemical reactions and pathways involving the transfer of one-carbon units in various oxidation states.

Genes annotated directly (8):
- GCV2 (glycine decarboxylase subunit P): involved in, IGI with SHM2 PMID:10871621
- SHM2 (glycine hydroxymethyltransferase SHM2): involved in, IMP PMID:8132653; IMP PMID:9398220
- MTD1 (methylenetetrahydrofolate dehydrogenase (NAD(+))): involved in, IDA PMID:8608153; IMP PMID:8608153
- FSF1 (Fsf1p): acts upstream of, IDA PMID:30442778
- GCV3 (glycine decarboxylase subunit H): involved in, IGI with SHM2 PMID:10871621
- MET7 (tetrahydrofolate synthase): involved in, IMP PMID:10775416
- SHM1 (glycine hydroxymethyltransferase SHM1): involved in, IMP PMID:1100397; IGI with SHM2 PMID:9398220
- GCV1 (glycine decarboxylase subunit T): involved in, IGI with SHM2 PMID:10871621; IMP PMID:10871621

Further genes annotated to more specific terms (12):
ABZ1, ABZ2, ADE3, CDC21, DFR1, FAU1, FOL1, FOL2, FOL3, MET12, MET13, MIS1

Identifier: GO:0006730
Synonyms: one carbon metabolic process; one carbon metabolism; one-carbon metabolism; one-carbon transfer metabolic process; one-carbon transfer metabolism
Parent terms: is a small molecule metabolic process
Child terms with annotated genes: tetrahydrofolate interconversion (15)
